inhibitory synapse assembly
Xenopus tropicalis, Gene Ontology annotations

The aggregation, arrangement and bonding together of a set of components to form an inhibitory synapse.

Identifier: GO:1904862
Synonyms: inhibitory synapse formation
Parent terms: is a synapse assembly
Aspect: biological process
Evidence codes: IBA biological aspect of ancestor

Genes annotated directly: involved in, IBA (8):
gabra1, gabra2, gabra3, gabra5, gabra6, gabrg2, gabrg3, lgi2
